Organism: Mus musculus
Source: Enrichr library Allen Brain Atlas
Set type: genes expressed above or below the brain average in a brain structure
Resource: http://www.brain-map.org/

Up-regulated or higher (301):
Cntnap2, Bhlhb9, Galnt13, Gpr149, Wfs1, Rgs20, Tpst1, Avil, Ppp1r3b, Pcdhga10, Ppp1r9a, Tcerg1l, Necab2, Cbr3, Mbnl2, S1pr3, Otulinl, Akap1, Cacna2d3, Nup93, Pdyn, Pde10a, Strn, Lpl, Ppp2r2a,
Zfyve28, Ca11, Sh2d5, Pttg1ip, Fig4, Itgb1bp1, Dgkb, Dpy19l3, Arg2, Smad4, Fam171a1, Rragd, Efhc2, Cyria, Trim21, Smarcd3, C17ORF70, Tyro3, Kazn, Kcna4, Cpsf3, Crybg3, Cryba4, Otof, Parp3,
KIAA1462, Zfyve21, Pard3, Smpd3, Dcaf13, Chmp2a, Rarb, Crym, Sesn3, Htr1b, Rbck1, C20ORF27, Cdk4, Ppp1r1b, Rnasel, Ntrk1, Hrh3, Speg, Cap1, Drd3, Serpine2, Chmp1b, Klhl7, Drd1, Unc79,
Lingo3, Dach1, Ttll10, Tac1, Spaca1, Atxn1, Zswim6, Rxrg, Sytl5, Stxbp2, Rasd2, Mn1, Serpina9, Cdk19, Srd5a2, Oprk1, Kcnab1, Kcnj2, Ypel2, Gpr88, Prkch, Or8i2, Peli1, Abcc12, Slc4a4,
OR1I1, Col6a1, Plcl2, Tbc1d8, Actn1, Cartpt, Bbs10, Rgs9, Hpca, Lca5, Fbxl16, Man1a, Robo1, Scmh1, Rap2b, Gtf3c1, Rab40b, Spata6, Wnt2, Slc41a1, Gpank1, Cd4, Hirip3, Traip, Slc22a1,
Ippk, Sox8, Spry2, Snx25, Spata13, Dock10, S100pbp, Cebpd, Gucy1a1, Rps6ka4, Shisa9, Cdc42ep3, Papolb, Tmem131l, Ddx5, Pum1, Tesc, Trerf1, Itgav, Ltbr, Grm3, Alcam, Gsg1l, Kcnq5, Gnb4,
Tmed1, Pold1, Dlx6, Slc17a8, Acer3, Inf2, Pgpep1l, Nphp1, Ca12, Cyld, Slmap, Elmod1, KIAA1211L, Ppp1r7, Drd2, Sh3rf2, Kiss1r, Dcx, Zbtb20, Gabrd, Flrt3, Arhgap10, Pcmtd1, Chn2, MGC50722,
Ryr1, Arhgef9, Dhx32, Nr2c1, Ivns1abp, Caln1, Dgki, Rps6ka5, Ptges, Stk26, Utrn, Adora2a, Slpi, Cdo1, Atp2b1, Smg5, Ripor2, Glce, Gpr83, Id4, Klhl10, Adcy5, Carhsp1, Rgs2, Neto1,
Sema5b, Penk, Sowaha, Wdr17, Ppp1r2, Crisp2, Stard5, Plk2, Meis2, Lrrk2, Cpne5, Adam12, Grm7, Fam110b, Plekha5, Erlin1, C20ORF195, Klhl2, Clip4, Bcl11b, Bcr, Kdm3a, Pcdhga9, Upb1, Plp2,
Gabrg3, Pik3c2b, Lrrtm3, Mchr1, Rasgrp2, Ppp2r5d, C2cd2l, Slc39a2, Dzip1l, Htr2a, Spock3, Vwc2l, Sntg2, Cd1d1, Spata2l, Dyrk1b, Dgat2, Tmod1, Pde7b, Chrm4, Or5a1, Rem2, Ric8b, Ablim2, Baiap2,
Chst15, Gprin3, Ppp3ca, Kcna5, Chrna2, Tiam2, Ptpn5, Osbpl8, Filip1, Tmem88, Psapl1, Kcnk2, Shkbp1, Isyna1, Nanos1, Map2k1, Pbx3, Kcnip2, Cftr, Gnal, ATP5J2-PTCD1, Prkar2b, Spats1, Ccna2, Gpr6,
Itga5, Pitpnm2, Nr0b1, Melk, Cdhr3, Nrg2, Hdhd5, Tacr1, Ngef, Usp28, Tomm70a, Gng7, Pou3f4, Tmtc4, Phka1, Entpd1, Slc35d3, KIAA1324, Sertad4, Samd12, Gad2, Phactr1, Arpp21, Trim50, Znrf1,
St8sia3

Down-regulated or lower (300):
A4galt, Aard, Abcc2, Acbd3, Adamtsl2, Adcyap1, Adgrv1, Adipor2, Agap3, Aifm3, Akr7a5, Alg1, Ankrd13d, Ap1g2, Ap3m1, Apba1, Arhgap17, Arid5b, Asah2, Atp13a2, Atp13a4, Atp9b, B3gat3, Bend6, Bmp5,
Btd, C10ORF88, C16ORF90, C17ORF53, C1QTNF9B, C2cd2, C2ORF72, C5ar1, Cadps, Cars1, Caskin1, Casp8, Ccdc136, Ccdc82, Ccdc89, Cd83, Cd84, Cdh18, Cdh22, Cdh26, Cdk5, Cep70, Cep72, CLEC18B, Clk3,
Cln6, Cnmd, Cog5, Col15a1, Col4a5, Crim1, Cstb, Ctif, Cttn, Cubn, Cxcl3, Cxcl5, CYP4F2, Dand5, Ddx55, Ddx56, Dennd2c, Dgkq, Dtx1, DUSP13, Edem2, Efemp1, Efhd2, Ehd3, EIF2S3,
Eif3f, Emb, Eml3, Ephb3, Ets1, Exosc4, F2r, Fam185a, Fam234a, Fanci, Fbn1, Fbn2, Fbxo17, Fbxw8, Fgf13, Flnb, Fmo4, Frmpd1, Fsd1l, Fth1, G6pc3, Gale, Gbf1, Gfral, Ghsr,
Gja8, Gjb6, Glb1, Glrx5, Gpn1, Gpsm3, Grin2d, Grm8, Gtpbp8, Ppox, Hcrtr1, Hdac1, Hdac7, Hecw1, Hemk1, Htra2, Ift46, Ift81, Impg1, Inpp5e, Ints8, Irx4, Itgad, Jag2, Katnb1,
Kcnj8, Kctd3, Klc2, Klhdc10, Krt222, Lamp1, Lamtor2, Laptm4a, Lax1, Lig3, LOC102723899, Lpar3, Lrg1, Lrp8, Lrrcc1, Lsamp, Ltb4r1, Ltbp3, Lyrm1, M6pr, Magee2, Manba, Mapk13, Mapkapk2, Marchf8,
Mast1, Mast4, Mastl, Mavs, Mipol1, Mmaa, Mmp8, Mpi, Mrpl47, Mthfsd, Mul1, Myof, Nckipsd, Ncor2, Ndufc1, Nmnat1, Nop53, Nrbp1, Nsun4, Nudt5, Nynrin, Oasl2, Odf2, Olig3, Oprl1,
Orc3, Pabir2, Pappa2, Pars2, Pcdhb2, Pcdhb6, Pdcd2, Phf20, Pias3, Pigz, Pim3, Pip5kl1, Pkd2l1, Pla2g7, Plcb4, Plcxd2, Plcz1, Plg, Pnpla3, Poglut1, Polr2a, Pou2af3, Ppard, Pparg, Ppm1m,
Prelp, Prkaa1, Prps2, Prr23a1, Prr5l, Prss42, Prune2, Rab37, Rab38, Rassf2, Rbbp4, Rbm38, Rcl1, Rnaseh1, Rora, Rpusd4, Sack1h, Sall4, Cd36, Sec11c, Sec24b, SERPINA3, Sfn, Shisal2b, Siglece,
Slc1a6, Slc22a4, Slc27a3, Slc38a12, Slc39a9, Slc43a1, Slc4a8, Slc5a6, Slc61a1, Slc6a9, Slc7a10, Smg6, Smyd2, Sncg, Soat2, Spag4, Spr, Stap2, Stxbp1, Taf13, TAZ, Tbc1d1, Tbc1d2b, Tcea3, Tcp11l1,
Tdp2, Tead1, Tie1, Tle6, Tmem145, Tmem150c, Tmem229a, Tmx1, Tns2, Tonsl, Traf2, Tsc22d3, Tsc22d4, Tsen2, Tshz2, Tspan17, Tspan4, Tspan6, Tspan8, Tspo, Ttll5, Ttll7, Tubd1, Tulp4, Tymp,
Uap1l1, Uba2, Ubxn11, Ubxn4, Uchl5, Usp18, Usp8, Vamp1, Vgll4, Wwp2, Xpo4, Yars1, Yars2, Yeats2, Yipf2, Ypel4, Zbtb4, Zcchc2, Zfp512, Zfp609, Zkscan6, ZNF665, ZNF790, Znhit6, Zup1

Gene list: Nucleus accumbens
